# TFCP2L1 (transcription factor CP2 like 1)

Organism: Homo sapiens
Source: ChEA3 tissue library, hematopoietic
Content: genes co-expressed with the factor in samples of this tissue

Co-expressed genes (300):
RP11-1072N2.4, RP11-438F14.10, PLA2G2A, TSPAN8, SCGB1D2, UGT2A3, PUDPP1, ASNSP3, RP11-1267H10.1, ACP3, KRTAP21-4P, DSP, RAB25, OR4P4, RPL7P16, AP000641.1, NEFH, NLRP3P1, SOWAHA, SFN, CLDN1, C1orf116, LAMC2, KRT5, KRT6A,
KRT17, KRT14, KRT7, KRT6B, CKMT1A, SAA2-SAA4, TRIM29, ITGB4, PKP1, S100A14, TNS4, SERPINB5, BP-2171C21.2, LAMB3, SAA1, GJB3, PTHLH, KRT19, LCE3D, RP3-509L4.3, SLC39A2, S100A2, PERP, SERPINB3, ADGRF4,
ITGB6, FGFBP1, RP11-689E3.2, CKMT1B, SLC8A2, PATE3, MUC13, LL22NC03-84E4.11, COL17A1, MTND1P24, TACSTD2, PMEPA1, AC074338.5, IMPDH1P10, HTR5BP, MARK2P15, AL121578.5, LAMA3, ZNF322P1, GJB2, RP11-131M6.1, EGFR, CDS1, IRF6, CICP26,
ANKRD20A18P, CTC-830E23.1, SPRR1B, LRFN5, CBLC, OR9R1P, RSPO4, PYY2, FAT2, GJB1, S100A7, SNAI2, KLF5, TFAP2A, IL1A, SLC45A2, OR8U1, DEFB132, MAL2, CDH3, PWWP3B, CCNC, OR6C5P, SPRR3, NR1D1,
ANXA8, SH2D5, EPHA2, ALDH1A3, STEAP2, BRD7P5, GRB7, FDXACB1, AC073464.6, CNTN3, WNT3A, KIAA1217, TPT1P14, IARS2, CWH43, CAMSAP2, AC234582.1, BNC1, IDUA, F3, KRT6C, MTCO3P35, TSPAN12, NKX2-8, ART2BP,
CH507-42P11.2, SEMA3F, MET, SACK1H, C1QL1, COBLL1, RBMXP1, ANXA8L1, SMIM15, PDE4A, SPRY3, ADAM2, U40455.1, RP11-183K14.1, BAG3, RPS6P2, RP1-197J16.2, SDC4, SPRR1A, FHOD3, SOX9, RP11-93M12.1, NPM1P23, ITGA6, RP11-309H21.4,
SEPTIN14P12, IRX2, RP1-106C24.1, RP11-97I14.1, SACK1B, PSPC1P2, GJB5, C12orf56, MST1R, SYT1, KRT16P5, PLCH2, ARHGEF34P, PCDH1, COL4A6, SLC51B, IGFL1, STEAP1, ARFGEF3, LCE3E, CEP170B, SCNN1A, NIPAL4, CPNE4, ARHGEF16,
PLA2G4B, GTF3AP1, ITGA3, RP11-64K7.1, TSPAN1, RP11-290D2.5, BCL9L, GJA6P, DDR1, LRIG3, MED4, RP11-22B10.3, OR2W1, C19orf33, B3GNT3, LDB2, RP1-4G17.5, ESRP1, CDC50B, ELOVL4, CHEK2P3, TRIM26BP, SYF2P1, SOX15, ERRFI1,
GCG, FBXO2, DMXL1, PERM1, IRAK1, EHF, TPRG1L, FTLP5, AC016561.1, CTB-16J4.1, PPTC7, MTND2P20, KCNS1, SDC1, GAPDHP20, TRAM1L1, RP11-452J6.2, ASNSP1, TGFA, TDRD1, CLVS1, CLDN7, RP11-3M1.3, GABRB2, TGFB2,
RBM22, PRELID3BP8, FOXA1, ELOCP31, GXYLT1, SLC6A15, RP11-793L10.1, HNRNPA1P58, RAB11AP2, SEPTIN10, CLDN12, TENT5B, TRPV6, RP11-456N14.6, DEFB125, SRGNP1, DSC3, TMEM204, RP11-123C5.5, DAB2IP, RP11-274E7.1, CYP4X1, TAS2R38, RP11-513D4.1, ARL5AP4,
OR8L1P, LAD1, LAMA5, MTCO1P1, GOT2P1, GALNT3, GIPC1, AMACR, RP11-400K9.2, RHOD, SPINT4, NDUFB4P5, RP11-1223D19.6, RP11-259P15.3, HMGB3P19, JMY, MTND6P11, OR6C3, TGM1, ZBTB45P2, RP11-244F12.1, ITGA2, ACSL3, PTPRF, SBSN,
RP5-1041C10.3, UCN2, RPL36P16, MTCYBP17, EPPK1, RP11-483E23.9, CD48, NPFF, RNF128, ALDH3B2, MTND1P23, PTCD2, BMAL1, HMGA1P7, OSBPL11, CNOT12, RP11-757F18.3, OVOL1, AC092601.1, RAPH1, NPIPB15, ABHD3, LRRC42, EEA1, PHLDA2
